Organism: Drosophila melanogaster
Source: FlyBase gene groups

Members (1):
- PAPLA1 (Phosphatidic Acid Phospholipase A1)

Gene group: Phospholipases a1 (PLA1)
Identifier: FBgg0001366
Parent terms: subgroup of Carboxylic ester hydrolases (CEBH)
